microRNA set: CCBL2
Species: Homo sapiens
Database: miEAA, NPInter precursor

microRNAs (1):
- hsa-mir-1260b
